Organism: Homo sapiens
Source: Rat Genome Database disease ontology annotations
Further genes annotated only to more specific terms: 371
Evidence codes: EXP inferred from experiment; IAGP association of genotype and phenotype; IDA direct assay; IMP mutant phenotype; ISO sequence orthology

Genes annotated directly (54):
- ACTN1 (actinin alpha 1): IAGP from ClinVar PMID:25741868
- AGT (angiotensinogen): IAGP PMID:19733287
- APOB (apolipoprotein B): EXP from CTD PMID:31186542
- AVPR1A (arginine vasopressin receptor 1A): ISO PMID:14647048
- BDKRB2 (bradykinin receptor B2): EXP from CTD PMID:16514058
- BNIP3 (BCL2 interacting protein 3): ISO PMID:21193900
- CAV1 (caveolin 1): ISO PMID:22954805
- CRYAB (crystallin alpha B): ISO PMID:17293487
- CXCL1 (C-X-C motif chemokine ligand 1): ISO PMID:20117814
- CXCL2 (C-X-C motif chemokine ligand 2): ISO PMID:18434445
- CYP2C9 (cytochrome P450 family 2 subfamily C member 9): EXP from CTD PMID:18429757
- ENTPD1 (ectonucleoside triphosphate diphosphohydrolase 1): ISO PMID:10470077
- EPHA7 (EPH receptor A7): EXP from CTD PMID:30357299
- F10 (coagulation factor X): IAGP from ClinVar PMID:25741868; IMP PMID:8073392
- F11 (coagulation factor XI): IAGP from ClinVar PMID:23305485; IAGP from ClinVar PMID:25741868
- F12 (coagulation factor XII): IAGP from ClinVar PMID:25741868
- F13A1 (coagulation factor XIII A chain): IAGP from ClinVar PMID:20179087; IAGP from ClinVar PMID:25741868; ISO PMID:12529747
- F2 (coagulation factor II, thrombin): EXP from CTD PMID:7740448; ISO PMID:20664909; ISO PMID:23481505; 1 more
- F3 (coagulation factor III, tissue factor): ISO PMID:8692802 | treatment, IDA PMID:37659813
- F5 (coagulation factor V): IAGP from ClinVar PMID:25741868
- F7 (coagulation factor VII): EXP from CTD PMID:12707733; IAGP from ClinVar PMID:25741868
- F8 (coagulation factor VIII): IAGP from ClinVar PMID:11442643; IAGP from ClinVar PMID:25741868 | treatment, IDA PMID:24931420
- FERMT3 (FERM domain containing kindlin 3): EXP from CTD PMID:18278053
- FGG (fibrinogen gamma chain): IAGP from ClinVar PMID:25741868
- FOS (Fos proto-oncogene, AP-1 transcription factor subunit): EXP from CTD PMID:7844257
- GATA2 (GATA binding protein 2): ISO PMID:22996665
- GATA4 (GATA binding protein 4): EXP from CTD PMID:31190750
- GATA6 (GATA binding protein 6): EXP from CTD PMID:31190750
- GP1BA (glycoprotein Ib platelet subunit alpha): IAGP from ClinVar PMID:25741868
- GP9 (glycoprotein IX platelet): IAGP from ClinVar PMID:25539746
- HSPD1 (heat shock protein family D (Hsp60) member 1): ISO PMID:16288780
- IL11 (interleukin 11): EXP from CTD PMID:17980069
- IL1A (interleukin 1 alpha): ISO PMID:9326742
- ITGA2B (integrin subunit alpha 2b): IAGP from ClinVar PMID:10607701; IAGP from ClinVar PMID:25741868
- ITGB3 (integrin subunit beta 3): EXP from CTD PMID:16153930
- MPL (MPL proto-oncogene, thrombopoietin receptor): IAGP from ClinVar PMID:25741868
- NQO1 (NAD(P)H quinone dehydrogenase 1): EXP from CTD PMID:27581200
- P2RY12 (purinergic receptor P2Y12): EXP from CTD PMID:11196645
- PLAT (plasminogen activator, tissue type): EXP from CTD PMID:15016487
- PLAU (plasminogen activator, urokinase): EXP from CTD PMID:15502123
- PODXL (podocalyxin like): EXP from CTD PMID:22016802
- POMC (proopiomelanocortin): EXP from CTD PMID:1267567; ISO PMID:16403465
- PTGS1 (prostaglandin-endoperoxide synthase 1): IAGP from ClinVar PMID:25741868
- REN (renin): EXP from CTD PMID:6991409
- SERPINA1 (serpin family A member 1): EXP from CTD PMID:412531
- SERPINC1 (serpin family C member 1): IAGP from ClinVar PMID:1483705
- SERPINE1 (serpin family E member 1): IAGP from ClinVar PMID:25741868; ISO PMID:26970714 | treatment, ISO PMID:9263399
- SERPINF2 (serpin family F member 2): IAGP PMID:10583218
- SRC (SRC proto-oncogene, non-receptor tyrosine kinase): IAGP from ClinVar PMID:25741868
- STXBP2 (syntaxin binding protein 2): EXP from CTD PMID:30696774
- TNFRSF8 (TNF receptor superfamily member 8): EXP from CTD PMID:29984229
- VEGFA (vascular endothelial growth factor A): EXP from CTD PMID:31068094
- VKORC1 (vitamin K epoxide reductase complex subunit 1): EXP from CTD PMID:20597268
- VWF (von Willebrand factor): IAGP from ClinVar PMID:10845912; IAGP from ClinVar PMID:16985174; IAGP from ClinVar PMID:19277422; 2 more

Disease: Hemorrhage
Bleeding or escape of blood from a vessel.
Identifier: DOID:9008217
Synonyms: Bleeding; Hemorrhages
Parent terms: is a Pathologic Processes
Child terms with annotated genes: platelet-type bleeding disorder 8 (2); platelet-type bleeding disorder 21 (1); platelet-type bleeding disorder 9 (1); platelet-type bleeding disorder 19 (1); platelet-type bleeding disorder 18 (1); platelet-type bleeding disorder 15 (2); platelet-type bleeding disorder 20 (1); platelet-type bleeding disorder 11 (1); purpura (73); hemarthrosis (3); Hematuria (39); Hemorrhagic Shock (58); Intracranial Hemorrhages (197); Pulmonary Hemorrhage (4); Hemoptysis (1); Exsanguination (1); Eye Hemorrhage (7); Platelet-Type Bleeding Disorder 13 (2); Hematoma (12); Uterine Hemorrhage (13); Hemoperitoneum (1); Epistaxis (63); Gastrointestinal Hemorrhage (22); Ecchymosis (5)
